# CDC25B

Organism: Homo sapiens
Source: Harmonizome dataset Pathway Commons Protein-Protein Interactions
Set type: interacting protein
Association: protein-protein associations from low-throughput or high-throughput protein-protein interaction data
Measurement: association by data aggregation

cell division cycle 25B. CDC25B is a member of the CDC25 family of phosphatases. CDC25B activates the cyclin dependent kinase CDC2 by removing two phosphate groups and it is required for entry into mitosis. CDC25B shuttles between the nucleus and the cytoplasm due to nuclear localization and nuclear export signals. The protein is nuclear in the M and G1 phases of the cell cycle and moves to the cytoplasm during S and G2. CDC25B has oncogenic properties, although its role in tumor formation has not been determined. Multiple transcript variants for this gene exist. [provided by RefSeq, Jul 2008] (NCBI Entrez Gene Database, 994)

Genes (67):
MAPK11, HIVEP2, TAF1, CDC14A, OGT, MAPKAPK2, KRT35, CCNA1, MAPK14, FOXM1, ZRANB1, CSNK2B, KRT85, NRDC, RPS6KA1, NUDC, E2F1, PGR, USP47, YWHAG, ARIH1, AURKA, TFAP4, UBD, MAX,
DOCK2, BTRC, CREBBP, YWHAH, CCNB1, HRAS, MAPK8, MELK, BRSK1, YWHAE, USP37, MYO10, CLPX, RAF1, BRSK2, HIVEP1, MYC, FHL3, SUN2, AR, YWHAQ, PDCD4, YWHAB, CDK2, ESR1,
SFN, CDK5, MAPK9, CCNA2, FBXW11, TUBGCP3, YWHAZ, CUL1, CHEK1, UBC, KRT31, CCNB2, CSNK2A1, PHB2, CDK1, KAT2B, SKP1

Link: http://www.ncbi.nlm.nih.gov/gene/994
